Organism: Rattus norvegicus
Source: Rat Genome Database disease ontology annotations
Evidence codes: ISO sequence orthology

Genes annotated directly (1):
- Pkp1 (plakophilin 1): ISO from CTD; ISO from OMIM; ISO from ClinVar PMID:25741868

Disease: Ectodermal Dysplasia-Skin Fragility Syndrome
Identifier: DOID:9006397
Synonyms: EDSFS; EPIDERMOLYSIS BULLOSA SIMPLEX DUE TO PLAKOPHILIN DEFICIENCY; McGrath syndrome; PKP1-RELATED CONDITION
Parent terms: is a ectodermal dysplasia; is a syndrome; is a skin disease
